Lactobacillus phage A2: curated Gene Ontology annotations
Source: UniProt-GOA
Evidence codes: IDA direct assay

viral release from host cell by cytolysis (biological process, GO:0044659)
- Q9MCC8 (N-acetylmuramoyl-L-alanine amidase domain-containing protein): involved in, IDA PMID:26694451
